nitric oxide biosynthetic process
Homo sapiens, miEAA, miRPathDB GO Biological process mature

microRNAs (11):
hsa-miR-101-3p hsa-miR-125a-5p hsa-miR-135a-5p hsa-miR-143-3p hsa-miR-144-3p hsa-miR-146a-5p hsa-miR-199a-5p hsa-miR-21-5p hsa-miR-224-5p hsa-miR-625-3p hsa-miR-9-5p
